# decreased chromatin binding at histone promoter

Organism: Schizosaccharomyces pombe
Source: PomBase single-locus phenotype annotations

A molecular function phenotype in which occurrence of chromatin binding by a gene product (usually a protein) is decreased at the promoter regions of genes encoding histones.

Genes whose perturbation gives this phenotype (2):
- ams2 (GATA-type transcription factor Ams2): ams2-MZF (amino_acid_mutation, Not assayed or wild type, Chromatin immunoprecipitation experiment) PMID:27901072
- teb1 (Myb family telomere binding protein): teb1-1 (amino_acid_mutation, Not assayed or wild type, Chromatin immunoprecipitation experiment) PMID:23314747

Identifier: FYPO:0004907
Synonyms: decreased chromatin binding at histone gene promoter; reduced chromatin binding at histone promoter
Parent terms: is a decreased chromatin binding
